PD086334
Homo sapiens, Probes & Drugs

Targets (10):
- CA1 (carbonic anhydrase 1): biochemical pActivity 5.46
- CA12 (carbonic anhydrase 12): biochemical pActivity 5.73
- CA13 (carbonic anhydrase 13): biochemical pActivity 7.52
- CA14 (carbonic anhydrase 14): biochemical pActivity 7.6
- CA2 (carbonic anhydrase 2): biochemical pActivity 5.67
- CA4 (carbonic anhydrase 4): biochemical pActivity 6.03
- CA5A (carbonic anhydrase 5A): biochemical pActivity 7.5
- CA5B (carbonic anhydrase 5B): biochemical pActivity 7.68
- CA7 (carbonic anhydrase 7): biochemical pActivity 7.46
- CA9 (carbonic anhydrase 9): biochemical pActivity 5.34
